GO term: cellular response to lipid
Species: Xenopus laevis
Database: Gene Ontology annotations
Description: Any process that results in a change in state or activity of a cell (in terms of movement, secretion, enzyme production, gene expression, etc.) as a result of a lipid stimulus.
Identifier: GO:0071396
Parent terms: is a response to lipid; is a cellular response to chemical stimulus
Child terms with annotated genes: cellular response to sterol (1); cellular response to lipopolysaccharide (7); cellular response to retinoic acid (6); cellular response to vitamin D (1); cellular response to steroid hormone stimulus (13); cellular response to estradiol stimulus (5); cellular response to bile acid (1); cellular response to forskolin (2)
Aspect: biological process
Evidence codes: IEA electronic annotation

Genes annotated directly (3):
- or51ao2.L (olfactory receptor family 51 subfamily AO member 2 L homeolog): acts upstream of or within, IEA
- or51ao2.S (olfactory receptor family 51 subfamily AO member 2 S homeolog): acts upstream of or within, IEA
- or51g2.L (olfactory receptor family 51 subfamily G member 2 L homeolog): acts upstream of or within, IEA

Further genes annotated to more specific terms (35):
- acod1.L (aconitate decarboxylase 1 L homeolog)
- acod1lb.L (aconitate decarboxylase 1 like gene b L homeolog)
- ar.L (androgen receptor L homeolog)
- cftr.L (cystic fibrosis transmembrane conductance regulator L homeolog)
- esr1.L (estrogen receptor 1 L homeolog)
- esr1.S (estrogen receptor 1 S homeolog)
- esr2.L (estrogen receptor 2 L homeolog)
- gnai1.S (guanine nucleotide binding protein (G protein), alpha inhibiting activity polypeptide 1 S homeolog)
- gper1.L (G protein-coupled estrogen receptor 1 L homeolog)
- gper1.S (G protein-coupled estrogen receptor 1 S homeolog)
- insig2.L (insulin induced gene 2 L homeolog)
- myod1.L (myogenic differentiation 1 L homeolog)
- myod1.S (myogenic differentiation 1 S homeolog)
- nr1h4.L (nuclear receptor subfamily 1 group H member 4 L homeolog)
- nr3c1.L (nuclear receptor subfamily 3 group C member 1 L homeolog)
- nr3c1.S (nuclear receptor subfamily 3 group C member 1 S homeolog)
- osr1.L (odd-skipped related transcription factor 1 L homeolog)
- pabpn1.L (poly(A) binding protein, nuclear 1 L homeolog)
- pabpn1.S (poly(A) binding protein, nuclear 1 S homeolog)
- pax8.L (paired box 8 L homeolog)
- pgr.S (progesterone receptor S homeolog)
- plaa.S (phospholipase A2-activating protein S homeolog)
- ripply3.S (ripply transcriptional repressor 3 S homeolog)
- rwdd1.L (RWD domain containing 1 L homeolog)
- rwdd1.S (RWD domain containing 1 S homeolog)
- shpk.L (sedoheptulokinase L homeolog)
- shpk.S (sedoheptulokinase S homeolog)
- tbx1.L (T-box 1 L homeolog)
- tbx1.S (T-box 1 S homeolog)
- tesc.L (tescalcin L homeolog)
- ube3a.L (ubiquitin protein ligase E3A (human papilloma virus E6-associated protein, Angelman syndrome) L homeolog)
- ube3a.S (ubiquitin protein ligase E3A (human papilloma virus E6-associated protein, Angelman syndrome) S homeolog)
- vdr.S (vitamin D receptor S homeolog)
- zfp36l2.L (ZFP36 ring finger protein-like 2 L homeolog)
- zfp36l2.S (ZFP36 ring finger protein-like 2 S homeolog)
